Relations of Homo sapiens HNRNPA1P33 in curated interaction databases, through Pathway Commons

HNRNPA1P33 interacts with TRIM25 (BioGRID) [PMID 29117863].